Disease: Cecal Neoplasms
Species: Homo sapiens
Database: Comparative Toxicogenomics Database
Identifier: MESH:D002430

Marker or mechanism genes (5):
- KRAS (KRas proto-oncogene, GTPase): PMID 14688030
- CCND1 (cyclin D1): PMID 14688030
- CTNNB1 (catenin beta 1): PMID 14688030
- TP53 (tumor protein p53): PMID 14688030
- KRT20 (keratin 20): PMID 14688030
